Gene list: Dendritic Cell Type 3 (Dc3) (id:157)
Species: Homo sapiens
Database: Enrichr library HuBMAP ASCT plus B augmented w RNAseq Coexpression
Set type: marker genes of a cell type
Resource: https://hubmapconsortium.github.io/ccf-asct-reporter/

Genes (101):
- ADGRE3 (adhesion G protein-coupled receptor E3)
- AIF1 (allograft inflammatory factor 1)
- AOAH (acyloxyacyl hydrolase)
- APOBR (apolipoprotein B receptor)
- AQP9 (aquaporin 9)
- BIN2 (bridging integrator 2)
- C1orf162 (chromosome 1 open reading frame 162)
- C5AR1 (complement C5a receptor 1)
- CCR1 (C-C motif chemokine receptor 1)
- CCR2 (C-C motif chemokine receptor 2)
- CCR5 (C-C motif chemokine receptor 5)
- CD14 (CD14 molecule)
- CD163 (CD163 molecule)
- CD1C (CD1c molecule)
- CD300A (CD300a molecule)
- CD300C (CD300c molecule)
- CD300E (CD300e molecule)
- CD300LB (CD300 molecule like family member b)
- CD300LF (CD300 molecule like family member f)
- CD86 (CD86 molecule)
- CEACAM3 (CEA cell adhesion molecule 3)
- CEACAM4 (CEA cell adhesion molecule 4)
- CLEC10A (C-type lectin domain containing 10A)
- CLEC12A (C-type lectin domain family 12 member A)
- CLEC4A (C-type lectin domain family 4 member A)
- CLEC4D (C-type lectin domain family 4 member D)
- CLEC5A (C-type lectin domain containing 5A)
- CLEC7A (C-type lectin domain containing 7A)
- CSF1R (colony stimulating factor 1 receptor)
- CSF2RB (colony stimulating factor 2 receptor subunit beta)
- CSF3R (colony stimulating factor 3 receptor)
- CTSS (cathepsin S)
- CXCR2P1 (C-X-C motif chemokine receptor 2 pseudogene 1)
- CYBB (cytochrome b-245 beta chain)
- CYTH4 (cytohesin 4)
- DOK2 (docking protein 2)
- DPEP2 (dipeptidase 2)
- F13A1 (coagulation factor XIII A chain)
- FCER1A (Fc epsilon receptor Ia)
- FCER1G (Fc epsilon receptor Ig)
- FCGR2A (Fc gamma receptor IIa)
- FCGR2B (Fc gamma receptor IIb)
- FCGR2C (Fc gamma receptor IIc (gene/pseudogene))
- FCGR3A (Fc gamma receptor IIIa)
- FCGR3B (Fc gamma receptor IIIb)
- FCN1 (ficolin 1)
- FGD2 (FYVE, RhoGEF and PH domain containing 2)
- FGL2 (fibrinogen like 2)
- FGR (FGR proto-oncogene, Src family tyrosine kinase)
- FPR1 (formyl peptide receptor 1)
- FPR2 (formyl peptide receptor 2)
- GAPT (GRB2 binding adaptor protein, transmembrane)
- HCK (HCK proto-oncogene, Src family tyrosine kinase)
- HK3 (hexokinase 3)
- IGSF6 (immunoglobulin superfamily member 6)
- ITGAM (integrin subunit alpha M)
- ITGAX (integrin subunit alpha X)
- ITGB2 (integrin subunit beta 2)
- JAML (junction adhesion molecule like)
- LILRA1 (leukocyte immunoglobulin like receptor A1)
- LILRA3 (leukocyte immunoglobulin like receptor A3)
- LILRA5 (leukocyte immunoglobulin like receptor A5)
- LILRA6 (leukocyte immunoglobulin like receptor A6)
- LILRB2 (leukocyte immunoglobulin like receptor B2)
- LRRC25 (leucine rich repeat containing 25)
- LST1 (leukocyte specific transcript 1)
- LY86 (lymphocyte antigen 86)
- LYZ (lysozyme)
- MNDA (myeloid cell nuclear differentiation antigen)
- MPEG1 (macrophage expressed 1)
- MS4A14 (membrane spanning 4-domains A14)
- MS4A4A (membrane spanning 4-domains A4A)
- MS4A6A (membrane spanning 4-domains A6A)
- MS4A7 (membrane spanning 4-domains A7)
- MYO1F (myosin IF)
- NCF1 (neutrophil cytosolic factor 1)
- NCF1B (neutrophil cytosolic factor 1B (pseudogene))
- NCF1C (neutrophil cytosolic factor 1C (pseudogene))
- NCF2 (neutrophil cytosolic factor 2)
- NCF4 (neutrophil cytosolic factor 4)
- NFAM1 (NFAT activating protein with ITAM motif 1)
- P2RY13 (purinergic receptor P2Y13)
- PLEK (pleckstrin)
- PTAFR (platelet activating factor receptor)
- RGS18 (regulator of G protein signaling 18)
- RNASE6 (ribonuclease A family member 6)
- S100A12 (S100 calcium binding protein A12)
- S100A8 (S100 calcium binding protein A8)
- S100A9 (S100 calcium binding protein A9)
- SIGLEC1 (sialic acid binding Ig like lectin 1)
- SIGLEC5 (sialic acid binding Ig like lectin 5)
- SIGLEC7 (sialic acid binding Ig like lectin 7)
- SIGLEC9 (sialic acid binding Ig like lectin 9)
- SIRPB2 (signal regulatory protein beta 2)
- SLA (Src like adaptor)
- SPI1 (Spi-1 proto-oncogene)
- TLR2 (toll like receptor 2)
- TLR8 (toll like receptor 8)
- TREM1 (triggering receptor expressed on myeloid cells 1)
- TYROBP (transmembrane immune signaling adaptor TYROBP)
- WDFY4 (WDFY family member 4)
